# GO0019934 cgmp mediated signaling

Organism: Mus musculus
Source: miEAA, miRWalk GO mature

microRNAs (5):
mmu-miR-146a-5p, mmu-miR-15a-5p, mmu-miR-181a-5p, mmu-miR-301b-3p, mmu-miR-362-5p
